# autosomal recessive nonsyndromic hearing loss 22

Organism: Homo sapiens
Source: GenCC gene-disease validity submissions

Genes (1):
- OTOA (otoancorin): strong (autosomal recessive, Labcorp Genetics (formerly Invitae)) PMID:11972037 PMID:16460646; definitive (autosomal recessive, Laboratory for Molecular Medicine); limited (autosomal recessive, G2P) PMID:19888295; strong (autosomal recessive, PanelApp Australia) PMID:11972037 PMID:16460646

Identifier: MONDO:0011762
